WikiPathways 2018
Organism: Saccharomyces cerevisiae
Source: YeastEnrichr
Each entry lists genes taking part in a curated pathway.

## Glucose-1-phosphate metabolism WP260
Genes: GSY1, GLC3, GSY2, UGP1, PGM2, YHL012W, PGM1

## RuMP cycle, containing Oxidative Branch of the Pentose Phosphate Pathway and formaldehyde assimilation WP332
Genes: GND1, SOL3, SFA1, SOL4, GND2, FDH1, ZWF1, YJL068C

## Fatty Acid Biosynthesis, Initial Steps WP137
Genes: ACC1, OAR1, MCT1, FAS1, FAS2, CEM1, HFA1

## Threonine Biosynthesis WP331
Genes: THR4, THR1, HOM2, HOM3, HOM6

## Isoleucine Biosynthesis WP250
Genes: ILV6, BAT2, ILV5, BAT1, ILV2, ILV3, ILV1

## Glycogen Catabolism WP478
Genes: GPH1, SGA1, GDB1, PGM2, PGM1

## Glutathione-Glutaredoxin Redox Reaction WP392
Genes: GPX1, GLR1, GPX2, GTT1, GTT2, HYR1

## Arginine Biosynthesis WP275
Genes: ARG3, ARG4, ARG1, ARG2, ARG5, ARG7, ARG8

## Lysine Biosynthesis WP533
Genes: LYS9, LYS2, LYS1, LYS20, LYS21, LYS4, LYS12

## Phospholipid Biosynthesis WP9
Genes: PGS1, CDS1, CRD1, PSD2, CHO2, CHO1, PSD1, OPI3

## Leucine Biosynthesis WP180
Genes: BAT2, LEU4, BAT1, LEU2, LEU1, LEU9

## Glutamate biosynthesis WP77
Genes: GLT1, GDH1, GDH3, GLN1, IDP1, IDP2, IDP3

## Valine Biosynthesis WP2
Genes: ILV6, BAT2, BAT1, ILV2, ILV3

## Sulfate assimilation pathway II WP579
Genes: MET3, MET14, MET10, MET17, MET5, MET16

## Isoleucine Degradation WP178
Genes: PDC5, BAT2, PDC6, PDC1, BAT1, ARO10, THI3

## Tryptophan Degradation Via Kynurenine WP452
Genes: BNA5, BNA4, BNA3, BNA2, BNA1, BNA6

## m-cresol degradation WP172
Genes: AAD3, AAD10, AAD4, AAD14, AAD15, AAD6

## Histidine Biosynthesis WP514
Genes: HIS4, HIS3, HIS6, HIS5, HIS7, HIS2, HIS1

## Serine and Glycine biosynthesis WP218
Genes: SER3, SER1, SER2, SHM1, SHM2

## De Novo Biosyn. of Pyrimidine Deoxyribonucleotides WP36
Genes: CDC21, YNK1, RNR3, CDC8, RNR4, RNR1, DUT1, RNR2

## Non-Oxidative Branch of the Pentose Pathway WP379
Genes: GND1, GND2, RKI1, TAL1, TKL2, TKL1, ZWF1, RPE1

## Tryptophan Biosynthesis WP165
Genes: TRP5, TRP4, TRP3, TRP2, TRP1

## Xylulose-monophosphate cycle WP361
Genes: FBA1, DAK2, FBP1, TKL1, DAK1

## Superpathway of Glutamate Biosynthesis WP191
Genes: GLT1, GDH1, GDH3, GLN1, IDP1, IDP2, IDP3

## Gluconeogenesis WP156
Genes: MDH2, MDH3, MDH1, ERR1, MAE1, ERR2, PCK1

## Riboflavin, FMN, and FAD Biosynthesis WP381
Genes: RIB2, RIB3, RIB1, FAD1, FMN1, RIB7, RIB4, RIB5

## Asparagine degradation WP432
Genes: AAT1, AAT2, ASP3-2, ASP3-1, ASP3-4, ASP3-3, ASP1

## Ribose and Deoxyribose Phosphate Metabolism WP220
Genes: CDD1, RBK1, RKI1, TKL2, TKL1

## UDP-Glucose Conversion WP109
Genes: PPA2, IPP1, UGP1, GAL10, YHL012W

## Octane oxidation WP552
Genes: FAT1, FAA1, FAA2, FAA3, FAA4

## NAD Salvage Pathway WP171
Genes: NPT1, NMA1, NMA2, QNS1, NPY1, PNC1

## Upiquinone Q Prenylation WP287
Genes: COQ5, CAT5, COQ3, COQ2, COQ6

## Toluene degradation WP60
Genes: AAD3, AAD10, AAD4, AAD14, AAD15, AAD6

## Trehalose Degradation, Low Osmolarity WP70
Genes: ATH1, NTH1, GLK1, NTH2, TPS2

## Threonine and Methionine biosynthesis WP423
Genes: MET2, THR4, THR1, HOM2, MET17, HOM3, MET6, HOM6

## P-cymene Degradation WP181
Genes: AAD3, AAD10, AAD4, AAD14, AAD15, AAD6

## Glutamate degradation III WP503
Genes: LSC2, LSC1, GDH2, KGD2, KGD1

## Lactose degradation and Galactose metabolism WP546
Genes: GAL7, GAL10, PGM2, GAL1, PGM1

## Starch and Cellulose Biosynthesis WP257
Genes: GLC3, UGP1, PGM2, YHL012W, PGM1

## Colanic Acid Building Blocks Biosynthesis WP121
Genes: UGP1, GAL7, GAL10, PSA1, PMI40, SEC53, GAL1, YHL012W

